translation elongation factor activity
Arabidopsis thaliana, Gene Ontology annotations

Functions in chain elongation during polypeptide synthesis at the ribosome.

Identifier: GO:0003746
Parent terms: is a translation factor activity
Aspect: molecular function
Evidence codes: IBA biological aspect of ancestor; IEA electronic annotation

Genes annotated directly (2):
- AT3G12915 (Ribosomal protein S5/Elongation factor G/III/V family protein): enables, IBA
- LOS1 (Ribosomal protein S5/Elongation factor G/III/V family protein): enables, IBA

Genes annotated directly: enables, IEA; IBA (14):
AT1G07920 AT1G07930 AT1G07940 AT1G45332 AT2G45030 AT4G02930 AT4G11120 AT4G26310 AT5G60390 ELF5A-1 ELF5A-3 emb2726 FBR12 RABE1b

Genes annotated directly: enables, IEA (8):
- AT5G12110 (elongation factor 1-beta 1)
- AT1G57720 (Translation elongation factor EF1B, gamma chain)
- eEF-1Bb1 (translation elongation factor EF1B/ribosomal protein S6 family protein)
- AT1G09640 (Translation elongation factor EF1B, gamma chain)
- AT5G19510 (Translation elongation factor EF1B/ribosomal protein S6 family protein)
- SCO1 (Translation elongation factor EFG/EF2 protein)
- AT2G18110 (Translation elongation factor EF1B/ribosomal protein S6 family protein)
- AT3G08740 (elongation factor P (EF-P) family protein)
